Organism: Mus musculus
Source: miEAA, GO Annotations indirect mature

microRNAs (35):
mmu-miR-129-1-3p, mmu-miR-129-2-3p, mmu-miR-150-5p, mmu-miR-188-3p, mmu-miR-1896, mmu-miR-1971, mmu-miR-1981-5p, mmu-miR-200a-3p, mmu-miR-200b-3p, mmu-miR-24-3p, mmu-miR-297b-3p, mmu-miR-3057-3p, mmu-miR-3064-5p, mmu-miR-3083-5p, mmu-miR-3085-3p, mmu-miR-3094-5p, mmu-miR-3110-5p, mmu-miR-340-5p, mmu-miR-343, mmu-miR-344d-3p, mmu-miR-344e-3p, mmu-miR-3473b, mmu-miR-3473c, mmu-miR-410-3p, mmu-miR-466a-3p,
mmu-miR-466d-3p, mmu-miR-466e-3p, mmu-miR-466l-3p, mmu-miR-466n-3p, mmu-miR-467g, mmu-miR-5125, mmu-miR-5127, mmu-miR-669f-3p, mmu-miR-669m-3p, mmu-miR-9-5p

microRNA set: cytoplasmic sequestering of transcription factor (GO:0042994)
